Organism: Rattus norvegicus
Source: Rat Genome Database disease ontology annotations
Evidence codes: ISO sequence orthology

Genes annotated directly (1):
- Atp6v0a2 (ATPase H+ transporting V0 subunit a2): ISO from CTD; ISO from OMIM; ISO from ClinVar PMID:16199547

Disease: autosomal recessive cutis laxa type IIA
An autosomal recessive cutis laxa type II classic type that has material basis in homozygous or compound heterozygous mutations in the ATP6V0A2 gene on chromosome 12q24.
Identifier: DOID:0070134
Synonyms: ARCL2; ARCL2A; cutis laxa, Debre type; Cutis Laxa With Bone Dystrophy; CUTIS LAXA WITH CONGENITAL DISORDER OF GLYCOSYLATION; Cutis Laxa With Growth And Developmental Delay
Parent terms: is a autosomal recessive cutis laxa type II classic type
